CRTC3
Homo sapiens, Harmonizome dataset Pathway Commons Protein-Protein Interactions

CREB regulated transcription coactivator 3. This gene is a member of the CREB regulated transcription coactivator gene family. This family regulates CREB-dependent gene transcription in a phosphorylation-independent manner and may be selective for cAMP-responsive genes. The protein encoded by this gene may induce mitochondrial biogenesis and attenuate catecholamine signaling in adipose tissue. A translocation event between this gene and Notch coactivator mastermind-like gene 2, which results in a fusion protein, has been reported in mucoepidermoid carcinomas. Alternative splicing results in multiple transcript variants that encode different protein isoforms. [provided by RefSeq, Jul 2012] (NCBI Entrez Gene Database, 64784)

Link: http://www.ncbi.nlm.nih.gov/gene/64784
Set type: interacting protein
Association: protein-protein associations from low-throughput or high-throughput protein-protein interaction data
Measurement: association by data aggregation

Genes (141):
- ABLIM1 (actin binding LIM protein 1)
- AGAP3 (ArfGAP with GTPase domain, ankyrin repeat and PH domain 3)
- AMPD2 (adenosine monophosphate deaminase 2)
- ARAF (A-Raf proto-oncogene, serine/threonine kinase)
- ARHGEF2 (Rho/Rac guanine nucleotide exchange factor 2)
- BAD (BCL2 associated agonist of cell death)
- BAIAP2 (BAR/IMD domain containing adaptor protein 2)
- BLTP3B (bridge-like lipid transfer protein family member 3B)
- BRAF (B-Raf proto-oncogene, serine/threonine kinase)
- CAMKK1 (calcium/calmodulin dependent protein kinase kinase 1)
- CBL (Cbl proto-oncogene)
- CCDC6 (coiled-coil domain containing 6)
- CDC25C (cell division cycle 25C)
- CDC42EP1 (CDC42 effector protein 1)
- CDK16 (cyclin dependent kinase 16)
- CDK17 (cyclin dependent kinase 17)
- CDK18 (cyclin dependent kinase 18)
- CEP170 (centrosomal protein 170)
- CEP170B (centrosomal protein 170B)
- CLASP1 (cytoplasmic linker associated protein 1)
- CLASP2 (cytoplasmic linker associated protein 2)
- CRTC2 (CREB regulated transcription coactivator 2)
- CYFIP2 (cytoplasmic FMR1 interacting protein 2)
- CYLD (CYLD lysine 63 deubiquitinase)
- DDX6 (DEAD-box helicase 6)
- DENND1A (DENN domain containing 1A)
- DENND4A (DENN domain containing 4A)
- DENND4C (DENN domain containing 4C)
- DMTN (dematin actin binding protein)
- DOCK11 (dedicator of cytokinesis 11)
- EDC3 (enhancer of mRNA decapping 3)
- EIF4E2 (eukaryotic translation initiation factor 4E family member 2)
- EPB41L3 (erythrocyte membrane protein band 4.1 like 3)
- EXO1 (exonuclease 1)
- FOXO3 (forkhead box O3)
- GAPVD1 (GTPase activating protein and VPS9 domains 1)
- GARRE1 (granule associated Rac and RHOG effector 1)
- GIGYF1 (GRB10 interacting GYF protein 1)
- GIGYF2 (GRB10 interacting GYF protein 2)
- GRIP1 (glutamate receptor interacting protein 1)
- HDAC4 (histone deacetylase 4)
- HDAC5 (histone deacetylase 5)
- HDAC7 (histone deacetylase 7)
- HGS (hepatocyte growth factor-regulated tyrosine kinase substrate)
- IRS2 (insulin receptor substrate 2)
- IRS4 (insulin receptor substrate 4)
- KIAA0930 (KIAA0930)
- KIAA1671 (KIAA1671)
- KIF1B (kinesin family member 1B)
- KIF1C (kinesin family member 1C)
- KLC2 (kinesin light chain 2)
- KLC4 (kinesin light chain 4)
- KSR1 (kinase suppressor of ras 1)
- LARP1 (La ribonucleoprotein 1, translational regulator)
- LIMA1 (LIM domain and actin binding 1)
- LMO7 (LIM domain 7)
- LUZP1 (leucine zipper protein 1)
- MAP2K1 (mitogen-activated protein kinase kinase 1)
- MAP2K2 (mitogen-activated protein kinase kinase 2)
- MAP3K2 (mitogen-activated protein kinase kinase kinase 2)
- MARK1 (microtubule affinity regulating kinase 1)
- MARK2 (microtubule affinity regulating kinase 2)
- MARK3 (microtubule affinity regulating kinase 3)
- MAST2 (microtubule associated serine/threonine kinase 2)
- MTMR12 (myotubularin related protein 12)
- MTREX (Mtr4 exosome RNA helicase)
- NADK (NAD kinase)
- NAV1 (neuron navigator 1)
- NCKAP1 (NCK associated protein 1)
- NCKIPSD (NCK interacting protein with SH3 domain)
- NEDD1 (NEDD1 gamma-tubulin ring complex targeting factor)
- NELFA (negative elongation factor complex member A)
- NELFB (negative elongation factor complex member B)
- NF1 (neurofibromin 1)
- PAK4 (p21 (RAC1) activated kinase 4)
- PARP8 (poly(ADP-ribose) polymerase family member 8)
- PFKFB2 (6-phosphofructo-2-kinase/fructose-2,6-biphosphatase 2)
- PHLDB2 (pleckstrin homology like domain family B member 2)
- PI4KB (phosphatidylinositol 4-kinase beta)
- PIK3C2A (phosphatidylinositol-4-phosphate 3-kinase catalytic subunit type 2 alpha)
- PKP2 (plakophilin 2)
- PLEKHA5 (pleckstrin homology domain containing A5)
- PLEKHA7 (pleckstrin homology domain containing A7)
- PPFIA1 (PPFI scaffold protein A1)
- PPFIBP1 (PPFIB scaffold protein 1)
- PPM1H (protein phosphatase, Mg2+/Mn2+ dependent 1H)
- PPP2R5D (protein phosphatase 2 regulatory subunit B'delta)
- PTPN13 (protein tyrosine phosphatase non-receptor type 13)
- PTPN14 (protein tyrosine phosphatase non-receptor type 14)
- PUM1 (pumilio RNA binding family member 1)
- R3HDM1 (R3H domain containing 1)
- R3HDM2 (R3H domain containing 2)
- RAB11FIP1 (RAB11 family interacting protein 1)
- RAB11FIP2 (RAB11 family interacting protein 2)
- RAF1 (Raf-1 proto-oncogene, serine/threonine kinase)
- RALGPS2 (Ral GEF with PH domain and SH3 binding motif 2)
- RAPGEF6 (Rap guanine nucleotide exchange factor 6)
- RASAL2 (RAS protein activator like 2)
- REEP4 (receptor accessory protein 4)
- RICTOR (RPTOR independent companion of MTOR complex 2)
- RTKN (rhotekin)
- SACK1B (scaffolding CK1 anchoring protein B)
- SAMD4A (sterile alpha motif domain containing 4A)
- SAMD4B (sterile alpha motif domain containing 4B)
- SCYL1 (SCY1 like pseudokinase 1)
- SH3PXD2A (SH3 and PX domains 2A)
- SH3RF1 (SH3 domain containing ring finger 1)
- SH3RF3 (SH3 domain containing ring finger 3)
- SHKBP1 (SH3KBP1 binding protein 1)
- SHROOM3 (shroom family member 3)
- SIPA1L3 (signal induced proliferation associated 1 like 3)
- SORBS1 (sorbin and SH3 domain containing 1)
- SORBS2 (sorbin and SH3 domain containing 2)
- SRGAP2 (SLIT-ROBO Rho GTPase activating protein 2)
- STAM (signal transducing adaptor molecule)
- STK3 (serine/threonine kinase 3)
- SUMO2 (small ubiquitin like modifier 2)
- TANC2 (tetratricopeptide repeat, ankyrin repeat and coiled-coil containing 2)
- TBC1D1 (TBC1 domain family member 1)
- TBC1D22A (TBC1 domain family member 22A)
- TBC1D22B (TBC1 domain family member 22B)
- TBC1D4 (TBC1 domain family member 4)
- TBC1D5 (TBC1 domain family member 5)
- TP53BP2 (tumor protein p53 binding protein 2)
- TPD52L1 (TPD52 like 1)
- TRIM32 (tripartite motif containing 32)
- TSC2 (TSC complex subunit 2)
- TTC28 (tetratricopeptide repeat domain 28)
- USP54 (ubiquitin specific peptidase 54)
- USP8 (ubiquitin specific peptidase 8)
- VIPAS39 (VPS33B interacting protein, apical-basolateral polarity regulator, spe-39 homolog)
- VPS33B (VPS33B late endosome and lysosome associated)
- WNK1 (WNK lysine deficient protein kinase 1)
- YWHAB (tyrosine 3-monooxygenase/tryptophan 5-monooxygenase activation protein beta)
- YWHAE (tyrosine 3-monooxygenase/tryptophan 5-monooxygenase activation protein epsilon)
- YWHAG (tyrosine 3-monooxygenase/tryptophan 5-monooxygenase activation protein gamma)
- YWHAH (tyrosine 3-monooxygenase/tryptophan 5-monooxygenase activation protein eta)
- YWHAQ (tyrosine 3-monooxygenase/tryptophan 5-monooxygenase activation protein theta)
- YWHAZ (tyrosine 3-monooxygenase/tryptophan 5-monooxygenase activation protein zeta)
- ZCCHC8 (zinc finger CCHC-type containing 8)
- ZFP36L2 (ZFP36 like 2 zinc finger CCCH-type)
